Set: PROGESTERONE
Organism: Homo sapiens
Source: Harmonizome dataset DGIdb Drug Targets 2026
Set type: drug
Association: protein-drug associations by data aggregation and curation
Measurement: association by data aggregation
A C21-steroid hormone in which a pregnane skeleton carries oxo substituents at positions 3 and 20 and is unsaturated at C(4)-C(5). As a hormone, it is involved in the female menstrual cycle, pregnancy and embryogenesis of humans and other species. (Chemical Entities of Biological Interest Ontology, CHEBI_17026)
Link: https://dgidb.org/results?searchType=drug&searchTerms=PROGESTERONE

Genes (61):
- PI3 (peptidase inhibitor 3)
- ATF3 (activating transcription factor 3)
- AKR1C1 (aldo-keto reductase family 1 member C1)
- PMP22 (peripheral myelin protein 22)
- PAX2 (paired box 2)
- CR2 (complement C3d receptor 2)
- RNASEH2A (ribonuclease H2 subunit A)
- NME2 (NME/NM23 nucleoside diphosphate kinase 2)
- CARTPT (CART prepropeptide)
- EPHB1 (EPH receptor B1)
- PZP (PZP alpha-2-macroglobulin like)
- ATP7A (ATPase copper transporting alpha)
- PRKAB1 (protein kinase AMP-activated non-catalytic subunit beta 1)
- CTSC (cathepsin C)
- TPM3 (tropomyosin 3)
- CATSPER3 (cation channel sperm associated 3)
- CATSPER2 (cation channel sperm associated 2)
- CATSPER4 (cation channel sperm associated 4)
- STS (steroid sulfatase)
- NPPC (natriuretic peptide C)
- CATSPER1 (cation channel sperm associated 1)
- TAT (tyrosine aminotransferase)
- CDKN1B (cyclin dependent kinase inhibitor 1B)
- PROS1 (protein S)
- SLC2A1 (solute carrier family 2 member 1)
- PGR (progesterone receptor)
- CP (ceruloplasmin)
- PROC (protein C, inactivator of coagulation factors Va and VIIIa)
- KLK3 (kallikrein related peptidase 3)
- FCGR3B (Fc gamma receptor IIIb)
- GFAP (glial fibrillary acidic protein)
- NR3C2 (nuclear receptor subfamily 3 group C member 2)
- NRG1 (neuregulin 1)
- TGM2 (transglutaminase 2)
- IL2RA (interleukin 2 receptor subunit alpha)
- SERPINC1 (serpin family C member 1)
- ROCK2 (Rho associated coiled-coil containing protein kinase 2)
- OXTR (oxytocin receptor)
- TDP1 (tyrosyl-DNA phosphodiesterase 1)
- SLC2A4 (solute carrier family 2 member 4)
- CDK4 (cyclin dependent kinase 4)
- TRPC5 (transient receptor potential cation channel subfamily C member 5)
- CSF1R (colony stimulating factor 1 receptor)
- ABL1 (ABL proto-oncogene 1, non-receptor tyrosine kinase)
- PIK3CB (phosphatidylinositol-4,5-bisphosphate 3-kinase catalytic subunit beta)
- PTEN (phosphatase and tensin homolog)
- RXRA (retinoid X receptor alpha)
- PIK3CG (phosphatidylinositol-4,5-bisphosphate 3-kinase catalytic subunit gamma)
- RORC (RAR related orphan receptor C)
- TARDBP (TAR DNA binding protein)
- ESR1 (estrogen receptor 1)
- NR3C1 (nuclear receptor subfamily 3 group C member 1)
- MAPK1 (mitogen-activated protein kinase 1)
- CYP2C9 (cytochrome P450 family 2 subfamily C member 9)
- CYP2C19 (cytochrome P450 family 2 subfamily C member 19)
- CYP1A2 (cytochrome P450 family 1 subfamily A member 2)
- CYP2D6 (cytochrome P450 family 2 subfamily D member 6 (gene/pseudogene))
- ALDH1A1 (aldehyde dehydrogenase 1 family member A1)
- CYP3A4 (cytochrome P450 family 3 subfamily A member 4)
- NFE2L2 (NFE2 like bZIP transcription factor 2)
- AR (androgen receptor)
